Organism: Aspergillus nidulans FGSC A4
Source: Gene Ontology annotations
Aspect: molecular function
Evidence codes: IBA biological aspect of ancestor; IEA electronic annotation; IMP mutant phenotype

Genes annotated directly (1):
- aldA: enables, IMP PMID:6132393; IBA; IEA

Genes annotated directly: enables, IBA; IEA (11):
- ANIA_00740
- ANIA_01430 (uncharacterized protein)
- ANIA_03205
- ANIA_03573
- ANIA_04054
- ANIA_04126 (uncharacterized protein)
- ANIA_05435 (uncharacterized protein)
- ANIA_06636 (meiotic recombination directing protein)
- ANIA_07141
- ANIA_09198
- ANIA_10602

Genes annotated directly: enables, IBA (15):
AN7799, ANIA_01689, ANIA_02116, ANIA_02225, ANIA_02396, ANIA_02506, ANIA_02987, ANIA_05368, ANIA_05644, ANIA_06931, ANIA_08985, ANIA_08988, ANIA_09034, ANIA_10269, ANIA_11105

Further genes annotated to more specific terms (10):
- ANIA_09278 (uncharacterized protein)
- ANIA_01585
- ANIA_04820
- ANIA_04050
- ANIA_07315
- ANIA_10011
- ANIA_06022 (uncharacterized protein)
- ANIA_03829
- prnC
- ANIA_01541

GO term: aldehyde dehydrogenase (NAD+) activity
Catalysis of the reaction: an aldehyde + H2O + NAD+ = a carboxylate + 2 H+ + NADH.
Identifier: GO:0004029
Parent terms: is a aldehyde dehydrogenase [NAD(P)+] activity
Child terms with annotated genes: retinal dehydrogenase (NAD+) activity (1); L-glutamate gamma-semialdehyde dehydrogenase (NAD+) activity (3); succinate-semialdehyde dehydrogenase (NAD+) activity (7)
